GO term: progesterone receptor signaling pathway
Species: Mus musculus
Database: Gene Ontology annotations
Description: A nuclear receptor-mediated signaling pathway initiated by a progesterone binding to an intracellular receptor of the nuclear receptor protein family, and ending with regulation of a downstream cellular process, e.g. transcription.
Identifier: GO:0050847
Synonyms: intracellular progesterone receptor signaling pathway; nuclear receptor-mediated progesterone signaling pathway; progesterone receptor signalling pathway
Parent terms: is a nuclear receptor-mediated steroid hormone signaling pathway
Aspect: biological process
Evidence codes: IBA biological aspect of ancestor; IDA direct assay; IEA electronic annotation; IMP mutant phenotype; ISO sequence orthology; ISS sequence or structural similarity

Genes annotated directly (10):
- Wbp2 (WW domain binding protein 2): involved in, ISS; IEA; ISO
- Src (src proto-oncogene, non-receptor tyrosine kinase): involved in, IBA; ISO
- Pgr (progesterone receptor): acts upstream of or within, IDA PMID:16176985; ISO | involved in, IEA; ISO
- Trerf1 (transcriptional regulating factor 1): involved in, ISO
- Errfi1 (ERBB receptor feedback inhibitor 1): acts upstream of or within, IMP PMID:25976672
- Ube3a (ubiquitin protein ligase E3A): involved in, ISS; IEA; ISO
- Klf9 (Kruppel-like transcription factor 9): acts upstream of or within, IDA PMID:15117941
- Ubr5 (ubiquitin protein ligase E3 component n-recognin 5): acts upstream of or within, ISO | involved in, ISS; ISO
- Psmc3ip (proteasome (prosome, macropain) 26S subunit, ATPase 3, interacting protein): involved in, ISO
- Hdac2 (histone deacetylase 2): acts upstream of positive effect, ISO

Genes annotated directly: involved in, IEA; ISO (4):
- Ncoa1 (nuclear receptor coactivator 1)
- Zdhhc7 (zinc finger, DHHC domain containing 7)
- Phb1 (prohibitin 1)
- Nedd4 (neural precursor cell expressed, developmentally down-regulated 4)
